PIGU (Homo sapiens): relations recorded in curated interaction databases

PIGU interacts with ACKR2 (BioGRID) [PMID 33961781]; ADARB1 (BioGRID) [PMID 32433965]; ADGRE4P (BioGRID) [PMID 33961781]; AGTR1 (BioGRID) [PMID 26186194]; AP1G2 (BioGRID) [PMID 33961781]; ART4 (BioGRID) [PMID 33961781]; ASPH (BioGRID) [PMID 33961781]; B3GNT3 (BioGRID) [PMID 26186194]; BCAP31 (BioGRID) [PMID 34079125]; CA9 (BioGRID) [PMID 28692057]; CCDC47 (BioGRID) [PMID 35271311]; CDH13 (IntAct/BioGRID) [PMID 28514442]; CFTR (IntAct) [PMID 26618866]; CHRNA10 (BioGRID) [PMID 33961781]; CLEC4E (BioGRID) [PMID 33961781]; CLEC5A (IntAct/BioGRID) [PMID 26186194, 28514442]; CLPP (BioGRID) [PMID 32628020]; CMTM5 (BioGRID) [PMID 33961781]; CRELD1 (BioGRID) [PMID 33961781]; DHFR2 (BioGRID) [PMID 34079125]; DNAJC16 (BioGRID) [PMID 33957083]; DNAJC25 (BioGRID) [PMID 33957083]; EDNRA (BioGRID) [PMID 33961781]; EMD (BioGRID) [PMID 34079125]; ERGIC1 (BioGRID) [PMID 34079125].
PIGU interacts with ERGIC3 (BioGRID) [PMID 26186194]; ESR2 (BioGRID) [PMID 29509190]; F2RL1 (IntAct/BioGRID) [PMID 28298427]; FBXO2 (BioGRID) [PMID 33961781]; FFAR1 (BioGRID) [PMID 33961781]; FKBP8 (BioGRID) [PMID 32877691]; FNDC4 (BioGRID) [PMID 26186194]; GAL3ST1 (BioGRID) [PMID 26186194]; GCGR (BioGRID) [PMID 33961781]; GJD3 (BioGRID) [PMID 34079125]; GLRA2 (BioGRID) [PMID 26186194]; GPAA1 (BioGRID/HPRD) [PMID 12802054, 14660601, 22939629]; GPR17 (BioGRID) [PMID 33961781]; GPR173 (BioGRID) [PMID 33961781]; GPR35 (BioGRID) [PMID 33961781]; GPR45 (BioGRID) [PMID 33961781]; HS2ST1 (BioGRID) [PMID 26186194]; HSD17B11 (BioGRID) [PMID 34079125]; HSD3B7 (BioGRID) [PMID 34079125]; IFI6 (BioGRID) [PMID 33961781]; KASH5 (IntAct/BioGRID) [PMID 32296183]; KCNK3 (IntAct) [PMID 36012204]; KITLG (BioGRID) [PMID 26186194]; KLRC2 (BioGRID) [PMID 33961781]; KRAS (IntAct/BioGRID) [PMID 30194290].
PIGU interacts with LPAR1 (BioGRID) [PMID 26186194, 33961781]; LYPD3 (IntAct/BioGRID) [PMID 26186194, 28514442, 33961781]; NECTIN4 (IntAct/BioGRID) [PMID 26186194, 28514442, 33961781]; NIPAL1 (BioGRID) [PMID 33961781]; NPRL3 (BioGRID) [PMID 33961781]; NR3C1 (BioGRID) [PMID 31182584]; NRAS (IntAct/BioGRID) [PMID 30194290]; NRG1 (BioGRID) [PMID 26186194]; OTULINL (BioGRID) [PMID 31056421]; P2RY2 (BioGRID) [PMID 33961781]; P2RY8 (BioGRID) [PMID 33961781]; PIGK (IntAct/BioGRID/HPRD) [PMID 12802054, 22939629, 26186194, 28514442, 33961781]; PIGN (BioGRID) [PMID 33961781]; PIGS (IntAct/BioGRID/HPRD) [PMID 12802054, 22939629, 26496610]; PIGT (IntAct/BioGRID/HPRD) [PMID 12802054, 22939629, 28514442, 33961781]; PRSS50 (BioGRID) [PMID 26186194]; PRSS8 (BioGRID) [PMID 33961781]; RAB7A (BioGRID) [PMID 34432599]; RAC2 (BioGRID) [PMID 31871319]; RAMP3 (BioGRID) [PMID 33961781]; RHOA (BioGRID) [PMID 31871319]; RHOC (BioGRID) [PMID 31871319]; RHOG (BioGRID) [PMID 31871319]; RNF121 (BioGRID) [PMID 35165458]; RPN1 (BioGRID) [PMID 32788342, 34079125].
PIGU interacts with RPN2 (BioGRID) [PMID 34079125]; RTP2 (BioGRID) [PMID 33961781]; SCN4A (BioGRID) [PMID 33961781]; SEC61B (BioGRID) [PMID 34079125]; SEC62 (BioGRID) [PMID 34079125]; SLC22A4 (BioGRID) [PMID 33961781]; SLC6A15 (IntAct/BioGRID) [PMID 28514442]; SPPL2B (IntAct/BioGRID) [PMID 28514442, 33961781]; SSR1 (BioGRID) [PMID 34079125]; STOM (IntAct/BioGRID) [PMID 27173435]; SYNGR1 (BioGRID) [PMID 33961781]; TCTN2 (IntAct/BioGRID) [PMID 26638075]; TCTN3 (IntAct/BioGRID) [PMID 26638075]; TGOLN2 (BioGRID) [PMID 35696571]; THY1 (BioGRID) [PMID 33961781]; TMEM17 (IntAct/BioGRID) [PMID 26638075]; TRIM67 (BioGRID) [PMID 36215168]; TSPAN15 (BioGRID) [PMID 33961781]; TSPAN17 (BioGRID) [PMID 33961781]; TXNDC15 (BioGRID) [PMID 26186194]; VAPB (BioGRID) [PMID 33961781]; VIPR1 (BioGRID) [PMID 33961781]; VNN2 (IntAct/BioGRID) [PMID 28514442, 33961781]; WEE2-AS1 (BioGRID) [PMID 36168628]; YIPF3 (IntAct/BioGRID) [PMID 28514442].
PIGU interacts with ZRANB1 (BioGRID) [PMID 35944360].
PIGU is in a complex with GPAA1 (IntAct/CORUM) [PMID 12802054, 14660601, 14681455, 32156170]; PIGK (IntAct/CORUM) [PMID 12802054, 14660601, 14681455, 32156170]; PIGS (IntAct/CORUM) [PMID 12802054, 14660601, 14681455, 32156170]; PIGT (IntAct/CORUM) [PMID 12802054, 14660601, 14681455, 32156170].